ZNF45 (zinc finger protein 45)
Homo sapiens, ChEA3 tissue library, hematopoietic

Content: genes co-expressed with the factor in samples of this tissue

Co-expressed genes (300):
CTD-2207L17.1, LIPI, RP11-558F24.2, BNIP3P33, BNIP3P24, CNN2P4, BNIP3P32, MKRN2, GSDME, BNIP3P15, BNIP3P19, CENPBD1P, ADCK5, HADH, BNIP3P8, LARP7P2, RPS3AP3, GFRA4, PTOV1, BNIP3P11, SAAL1, PAXX, AC115115.4, NAAA, FIG4,
ZNF622, MRPL28, RP11-15E1.6, PRMT2IP, EIF2S2P3, RP11-665C16.9, PRKRIP1, TLR1, SEC14L1P1, USP22, ZFTA, SCN5A, CAPG, POP4, ANKRD26, PABPC1L2A, PPIP5K2, ABI3, AGBL3, EBAG9, AC007677.2, EEF1A1P41, HLA-DRB3, FBXO9, MTMR6,
CTD-2108O9.4, EAF2, RP11-651P23.2, CLDN3, IREB2, RP11-81A1.3, CARS1, PPP6R3, LRRC37A11P, BNIP3P20, DENND11, RPL17P17, CDKL3, CLYBL, RP11-730G20.2, RP11-325L12.3, XAGE5, EIF4EBP2, LZTFL1, BNIP3P42, SOX4, SOWAHD, KIZ, PCDHA5, RP11-463D19.2,
RP11-302F12.2, CLDN16, RP11-486M3.3, LPXN, FAM186B, ZNF784, UQCC2, VTA1, HLTF, ACLY, ATR, UGGT1, AC021876.4, AC144530.1, RP11-91A18.1, ZNF890P, CRIPTO3, MEOX2, ARHGAP25, SLC39A5, MAPRE2, VWC2L, SARAF, MYL12BP3, RP11-601I15.1,
LDHAP3, ALOX15, PRXL2A, RP11-69L16.3, RP1-199H16.6, CELA1, ZBTB46, PCDHGB4, BHMT2, LDHBP1, DHPS, OTX1, ZNF585A, LDHAP5, UBA2, EP400P1, SPAST, CNOT2, HGSNAT, CHRNA2, PPHLN1, SLC12A2, POLR2K, LRRC57, WBP1LP1,
CHURC1-FNTB, POLR2B, SLC25A45, RBM19, RP11-1348G14.1, RP11-210K20.6, RP13-122B23.9, ELF4, UGT8, COQ8B, AC007365.4, PPP2R2A, RPL17P26, RPS3AP35, ENPP7P10, RP11-435I10.3, RLF, EXOC6B, PDE1B, PEBP1, PTPMT1, BMS1P21, DCAF17, RYBP, IGSF9,
FDPS, PAICSP4, FTLP6, SUMO1P2, A1BG, AC002069.5, CEP78, RP11-473P24.2, TPI1P1, RP11-255H23.2, RAMACL, SUZ12P1, CTD-2651B20.4, AGAP1, MTSS2, RUNX2, LLNLF-187D8.1, ZFAND6, ABCC2, NUP50, MPZL2, VN1R1, SLC25A5P4, PDCL3P5, MN1,
USP16, BMS1P2, CUL3, NDN, GRM1, POLR2F, AKR7L, BCLAF1P2, RP11-552F3.12, RP11-331H13.1, RAB11FIP1, ADCY1, RNASEH2B, SLC17A7, ASB1, AC018738.2, RP11-152C15.1, ELK1P1, DRC7, GHC-1077H7.2, TERF2IP, RP11-541H12.1, DEFB109D, LINC03042, AC005178.1,
OR5AW1P, AC002523.1, RPL19P11, RP1-37N7.6, DUX4L31, RP1-283E3.4, KCNJ11, GRHL2, CHURC1, RP11-646D13.1, HMGN1P10, CDH18, KRTAP15-1, AC009245.3, KICS2, RPL23AP93, OR2W6P, RAX2, SOCS6, SCYL3, EIF3LP2, ETDB, RPL30P11, RP11-757O6.4, CTD-2116N17.1,
ZNF675, OTUB1, HMGB3P20, SIX4, LAMTOR2, DSTNP2, ERLIN2, PPIAP32, AL353898.1, SAP18P2, SLCO4C1, ADCYAP1R1, UNC79, PYCR3, SMOC1, RP11-848D3.4, MORF4, PTPRE, UNC45B, DUOX1, CTDSPL2, DCPS, RP11-219G10.1, PCBP2P1, HERC2P5,
NPM1P12, NPM1P34, CUTA, SEC14L5, ATP5F1AP3, HMGN1P8, SEC22B, ZSCAN4, RP11-2G17.1, GALR1, EMC3-AS1, ARHGAP42P5, HMGB1, GPATCH3, HERC2P8, SEPTIN7P7, APOO, UNC50, MRPS17, PPIAP11, URB2, PHPT1, PAICS, APOC1P1, AL022237.3,
RP11-368J22.2, YWHAZP5, CDH17, RPL23AP2, RP11-174O3.1, KCNH5, DPPA3P3, RP11-290L1.6, AC093166.2, CNN2P7, VPS39, HNRNPR, RPL7P49, BMS1P22, CD300LD, USP54, C1S, PSMD4, POLR2G, DEFB109A, CNN2, TTC16, RP11-312B18.1, RPL36AP21, BIRC7
